# neuron-neuron synaptic transmission

Organism: Bos taurus
Source: Gene Ontology annotations
Aspect: biological process
Evidence codes: IBA biological aspect of ancestor; IEA electronic annotation

The process of synaptic transmission from a neuron to another neuron across a synapse.

Genes annotated directly (2):
- A0AAF6YH10: involved in, IEA
- PNOC (prepronociceptin): involved in, IBA

Identifier: GO:0007270
Parent terms: is a chemical synaptic transmission
